Gene set: phosphorylated carbohydrate dephosphorylation (GO:0046838)
Species: Drosophila melanogaster
Database: FlyEnrichr library GO Biological Process 2018
Set type: genes annotated to a Gene Ontology biological process

Genes (13):
CG9389 5PtaseI CG17028 Ocrl CG17026 Synj CG17029 CG17027 CG9784 Ipp CG6805 Pten CG9391
